Set: TARS2
Species: Homo sapiens
Database: Harmonizome dataset Pathway Commons Protein-Protein Interactions
Description: threonyl-tRNA synthetase 2, mitochondrial (putative). This gene encodes a member of the class-II aminoacyl-tRNA synthetase family. The encoded protein is a mitochondrial aminoacyl-tRNA synthetase. Alternative splicing results in multiple transcript variants. A related pseudogene has been identified on chromosome 4. [provided by RefSeq, Dec 2012] (NCBI Entrez Gene Database, 80222)
Link: http://www.ncbi.nlm.nih.gov/gene/80222
Set type: interacting protein
Association: protein-protein associations from low-throughput or high-throughput protein-protein interaction data
Measurement: association by data aggregation

Genes (981):
AARS2, AASS, ABCB7, ABCF1, ABHD12, ABL2, ABT1, ACAD9, ACADVL, ACOT8, ACOT9, ACTB, ADD3, ADRM1, AFG3L2, AGK, AHSA1, AIFM1, AIMP1, AIMP2, AIP, AKAP1, AKAP8, AKAP8L, ALDH18A1,
ALDH1B1, ALDH1L2, ALDH2, ALG1, ALYREF, ANKRD49, ANXA2, AP1G1, AP2M1, API5, ARAF, ARCN1, ARL8A, ASCC3, ASF1A, ASPH, ATAD3A, ATAD3B, ATIC, ATP1A1, ATP1B3, ATP2A2, ATP5F1A, ATP5F1B, ATP5F1C,
ATP5F1D, ATP5MF, ATP5MG, ATP5MK, ATP5PB, ATP5PD, ATP5PF, ATP5PO, ATXN10, ATXN2L, AUP1, AURKB, BAG2, BAX, BCAP31, BCAS2, BCLAF1, BMS1, BSG, BYSL, BZW1, C1QBP, C3, CAD, CALM1,
CANX, CAPRIN1, CAVIN1, CAVIN3, CCAR1, CCDC124, CCDC47, CCDC85C, CCDC86, CCT2, CCT3, CCT4, CCT5, CCT6A, CCT7, CDC37, CDC42, CDC42EP1, CDC5L, CDIPT, CDK1, CDK11A, CDK4, CEPT1, CFL1,
CHCHD1, CHCHD3, CHCHD6, CHD4, CHORDC1, CHP1, CHUK, CIRBP, CKAP4, CLN6, CLPB, CLPP, CLPX, CLTA, CNP, COPA, COPB1, COPG2, COQ8A, COX17, COX4I1, COX5A, COX6C, COXFA4, CPSF1,
CPSF2, CPSF6, CPSF7, CPT1A, CPT2, CSDE1, CSE1L, CSTF3, CTCF, CTNND1, CTTN, CUL3, CYB5B, CYB5R3, DAD1, DAP3, DARS1, DAZAP1, DBR1, DBT, DDB1, DDOST, DDRGK1, DDX1, DDX17,
DDX18, DDX21, DDX27, DDX28, DDX39B, DDX3X, DDX42, DDX47, DDX5, DDX50, DDX54, DDX56, DDX6, DHCR24, DHCR7, DHRS7, DHRS7B, DHX15, DHX16, DHX30, DHX38, DHX9, DIS3, DKC1, DLD,
DNAH1, DNAJA1, DNAJA2, DNAJA3, DNAJA4, DNAJB1, DNAJB11, DNAJC11, DNAJC13, DNAJC7, DNAJC9, DPM1, DPY30, DRG1, DUS3L, ECH1, ECI1, ECPAS, EEF1B2, EEF1E1, EEF1G, EEF2, EFTUD2, EHHADH, EIF2S1,
EIF2S2, EIF2S3, EIF3A, EIF3B, EIF3C, EIF3D, EIF3E, EIF3F, EIF3H, EIF3I, EIF3L, EIF4A1, EIF4A2, EIF4B, EIF4H, ELAVL1, ELOB, ELOC, EMD, EMG1, EML4, EPB41L1, EPHX1, EPRS1, ERAL1,
ERLIN2, ERP44, ESF1, ESYT1, ESYT2, ETFA, EWSR1, EXOSC5, EXOSC6, FAF2, FAM120A, FAM162A, FAM186B, FANCD2, FANCI, FAR1, FARS2, FASTKD1, FASTKD2, FBL, FER, FGFBP1, FHOD1, FIP1L1, FKBP4,
FKBP5, FKBP8, FKBPL, FLAD1, FMR1, FN1, FOXK1, FOXK2, FUBP1, FUS, FXR1, G3BP1, G3BP2, GADD45GIP1, GANAB, GATAD2A, GCDH, GCN1, GEMIN5, GID8, GIGYF1, GLDC, GLMN, GLUD1, GNB3,
GNL2, GNL3, GPATCH4, GPKOW, GRB7, GRPEL1, GRSF1, GRWD1, GTF2B, GTF2E1, GTF2I, GTF3C1, GTF3C2, GTF3C3, GTF3C4, GTF3C5, GTF3C6, GTPBP1, GTPBP10, GUF1, H1-10, H1-5, H4C6, HACD3, HADHA,
HADHB, HARS1, HARS2, HAX1, HDHD5, HDLBP, HEATR1, HEXIM1, HIGD1A, HK1, HKDC1, HM13, HMGB2, HNF4A, HNRNPA0, HNRNPA1, HNRNPA2B1, HNRNPA3, HNRNPAB, HNRNPC, HNRNPD, HNRNPDL, HNRNPF, HNRNPH1, HNRNPK,
HNRNPL, HNRNPLL, HNRNPM, HNRNPR, HNRNPU, HNRNPUL2, HP1BP3, HPSE, HSD17B10, HSD17B12, HSP90AA1, HSP90AB1, HSPA1B, HSPA4, HSPA4L, HSPA6, HSPA8, HSPA9, HSPBP1, HSPD1, HSPH1, HUWE1, HYOU1, IARS1, IFIH1,
IGF2BP1, IGF2BP2, IGF2BP3, IK, IKBKB, IKBKG, ILF2, ILF3, IMMT, IMP3, IMPDH2, IPO7, IQGAP1, IRAK1, IRS4, ISCA1, KARS1, KCTD12, KDELR2, KHSRP, KPNA2, KPNB1, KRTCAP2, LAGE3, LAMA5,
LAMP1, LARP1, LARP4, LARS1, LETM1, LMAN1, LMAN2, LONP1, LRPPRC, LRRC47, LRRC59, LSM1, LSM14A, LSM2, LSM3, LSM6, LSM7, LUC7L, LUC7L2, LUC7L3, LYAR, LYPLAL1, LZTR1, M6PR, MAD2L1,
MAGED1, MAGED2, MAGT1, MAIP1, MALSU1, MAP4, MAP4K4, MARCKS, MARK2, MARS1, MAT2A, MATR3, MBD3, MCAT, MCCC2, MCM3, MCM5, MCU, ME2, METTL1, METTL17, MGME1, MICOS13, MICU2, MLF2,
MLLT11, MMAB, MMS19, MMUT, MOGS, MOV10, MPHOSPH10, MRM1, MRM3, MRPL1, MRPL10, MRPL11, MRPL12, MRPL13, MRPL14, MRPL15, MRPL16, MRPL17, MRPL18, MRPL19, MRPL2, MRPL20, MRPL21, MRPL22, MRPL24,
MRPL27, MRPL28, MRPL3, MRPL32, MRPL37, MRPL39, MRPL4, MRPL40, MRPL41, MRPL43, MRPL44, MRPL46, MRPL47, MRPL48, MRPL49, MRPL50, MRPL51, MRPL54, MRPL55, MRPL58, MRPL9, MRPS10, MRPS11, MRPS12, MRPS14,
MRPS15, MRPS16, MRPS17, MRPS18A, MRPS18B, MRPS2, MRPS21, MRPS22, MRPS23, MRPS24, MRPS25, MRPS26, MRPS27, MRPS28, MRPS30, MRPS31, MRPS34, MRPS35, MRPS5, MRPS6, MRPS7, MRPS9, MRRF, MTA1, MTA2,
MTDH, MTG1, MTHFD2, MTIF2, MTPAP, MTRES1, MTREX, MYBBP1A, NAA38, NAP1L1, NARS1, NARS2, NAT10, NCAPD3, NDUFA13, NDUFA5, NDUFA8, NDUFA9, NDUFAF3, NDUFAF4, NDUFS1, NDUFS2, NDUFS3, NDUFS7, NDUFS8,
NDUFV1, NEDD8, NELFB, NGRN, NIPSNAP1, NME2, NME4, NMT1, NOA1, NOC2L, NOC3L, NOC4L, NOM1, NOMO3, NONO, NOP14, NOP16, NOP53, NOP56, NOP9, NSUN2, NSUN4, NUCLEOLIN, NUDT21, NUP205,
NUP93, NUP98, NXF1, OAT, OSBPL8, OSGEP, OXA1L, PABPC1, PABPN1, PARP1, PARS2, PBXIP1, PCBP1, PCBP2, PCCB, PCNA, PCYOX1, PDK3, PECR, PEG10, PEG3, PELO, PES1, PGAM5, PGD,
PGRMC1, PGRMC2, PHB1, PHB2, PHGDH, PI4KA, PIP4K2A, PKP3, PLCD3, PLK1, PLRG1, PMPCA, PMPCB, PNKD, PNO1, PNPLA6, PNPT1, POLDIP2, POLR1A, POLR1C, POLR1G, POLR2C, POLR2E, POLR2H, POLR3A,
POLR3C, POLRMT, POP1, POP4, PPID, PPP1R10, PPP2CA, PPP2CB, PPP2R1A, PPP2R1B, PPP2R5C, PPP2R5E, PPP5C, PPP6C, PPP6R3, PRDX4, PRDX5, PRKCI, PRKDC, PRMT1, PRORP, PRP4K, PRPF19, PRPF3, PRPF31,
PRPF4, PRPF6, PRPF8, PSMC2, PSMC5, PSMD2, PSMD3, PSMD6, PSPC1, PTBP1, PTCD1, PTCD3, PTRH2, PUF60, PUM3, PUS1, PUS7, PUSL1, PYCR2, QARS, RAB10, RAB11A, RAB14, RAB1B, RAB21,
RAB5C, RAB6A, RAB7A, RAD23A, RAE1, RAF1, RANBP1, RANBP9, RARS1, RARS2, RBBP4, RBBP7, RBFA, RBM12, RBM14, RBM15, RBM19, RBM26, RBM3, RBM39, RBM42, RBMX, RCC1L, RCN2, RFC1,
RFC3, RFT1, RHBDD2, RNMT, RPAP3, RPL10, RPL12, RPL13, RPL15, RPL17, RPL18, RPL19, RPL21, RPL22, RPL23, RPL23A, RPL24, RPL26, RPL26L1, RPL27, RPL27A, RPL29, RPL3, RPL31, RPL32,
RPL35, RPL36, RPL38, RPL4, RPL5, RPL6, RPL7, RPL7A, RPL8, RPLP0, RPLP1, RPLP2, RPN1, RPN2, RPP30, RPP38, RPS10, RPS11, RPS12, RPS13, RPS14, RPS15, RPS15A, RPS17, RPS18,
RPS2, RPS23, RPS24, RPS25, RPS26, RPS27, RPS28, RPS29, RPS3, RPS3A, RPS4X, RPS6, RPS7, RPS8, RPS9, RPSA, RPUSD3, RPUSD4, RRP12, RSL1D1, RTCA, RTCB, RTRAF, RUVBL1, RUVBL2,
RXRB, S100A11, SACM1L, SARS2, SART1, SCAMP3, SCO2, SDAD1, SDF2L1, SDF4, SDHA, SEC22B, SEC61A1, SEC61B, SERBP1, SF3B1, SF3B2, SF3B3, SF3B5, SFPQ, SFXN1, SGPL1, SHMT2, SKP1, SLC16A1,
SLC1A3, SLC1A5, SLC25A1, SLC25A10, SLC25A11, SLC25A12, SLC25A13, SLC25A18, SLC25A19, SLC25A21, SLC25A22, SLC25A3, SLC25A33, SLC25A4, SLC25A5, SLC25A6, SLC27A2, SLC2A1, SLC37A4, SLC39A7, SLC3A2, SLC7A5, SLIRP, SLTM, SMC3,
SMC4, SMU1, SMURF2, SMYD3, SND1, SNRNP200, SNRNP70, SNRPA1, SNRPB2, SNRPC, SNRPD1, SNRPD2, SNRPD3, SNRPF, SOX15, SPATS2L, SPTLC1, SREK1, SRP14, SRP9, SRPRB, SRRT, SRSF1, SRSF11, SRSF2,
SRSF3, SRSF4, SRSF5, SRSF6, SRSF7, SRSF9, SSBP1, SSR1, SSR3, SSR4, ST13, STAT1, STAT2, STAT3, STIP1, STOML2, STRAP, STT3A, STUB1, SUB1, SUCLA2, SUMO2, SUPV3L1, SV2A, SYNCRIP,
SYNE1, SYNE2, SYNGR1, SYNJ2BP, TAF15, TAGLN2, TARDBP, TCP1, TECR, TEFM, TFAM, TFB1M, TFB2M, TFPI, TFRC, THNSL1, THOC2, THRAP3, THUMPD1, TIA1, TIAL1, TIMM10, TIMM13, TIMM21, TIMM23,
TIMM50, TIMMDC1, TJP1, TJP2, TM9SF2, TMED10, TMED2, TMEM109, TMEM205, TMEM214, TMEM33, TMLHE, TMPO, TMX1, TNPO2, TNPO3, TNS2, TOMM22, TOMM34, TOMM70, TOP1, TOX4, TP53, TRAFD1, TRAP1,
TRIM25, TRIM28, TRMT10C, TRMT112, TRMT6, TRMT61A, TRUB2, TSLIG3A, TSLIG3B, TSN, TSR1, TTC1, TTC4, TTC9C, TUBA1A, TUBA1B, TUBA1C, TUBB, TUBB2A, TUBB2B, TUBB3, TUBB4A, TUBB4B, TUBB6, TUFM,
TWNK, TXN, U2AF1, U2AF2, UBA52, UBAP2L, UBC, UBD, UBE2C, UBE2S, UFL1, UHRF1, UNC45A, UPF1, UQCRC1, UQCRC2, UQCRFS1, USP10, USP19, USP39, USP7, UTP14A, UTP23, UTP3, VAMP3,
VAPA, VARS2, VAT1, VCP, VDAC1, VDAC2, VDAC3, VIM, WDR6, XPO1, XPO5, XPOT, XRCC5, XRCC6, XRN2, YARS2, YBX1, YBX3, YME1L1, YWHAB, YWHAE, YWHAZ, ZC3H15, ZC3H4, ZC3HAV1,
ZCCHC3, ZFP91, ZMPSTE24, ZNF326, ZNF787, ZNG1F
